Organism: Homo sapiens
Source: Harmonizome dataset DepMap CRISPR Gene Dependency
Set type: cell line
Association: gene-cell line associations by sensitivity of cell line to gene knockdown
Measurement: relative cell proliferation

Genes (209):
NR5A1, COPS7A, FBXL12, PPP2R5E, PLEKHG1, GAREM1, OR2AE1, H2AC1, KDM4A, CASTOR2, NFE2L1, TECPR1, WRAP73, LOXHD1, SAP25, SP6, CASP10, CCDC77, PEX11B, ZNF648, TMEM270, RRAS2, ZNF3, NCKIPSD, COMMD10,
CASD1, DHX29, H2BC14, TP63, CYB5R1, HMG20A, SOX2, BARHL2, GPR6, PUS7L, ITGB6, CARD8, WSCD2, LYRM9, PILRB, NHEJ1, EPHA10, SPACDR, SKIC3, FAAH, B3GNT2, FKBP8, MORC2, ITGA3, COL2A1,
NGLY1, RAPGEFL1, NEFH, ERBB3, B3GNT3, TGFBR1, MTMR3, DYNC1I1, GDF1, CCL27, RNF14, B3GAT3, NEDD9, SSC4D, WFDC9, GAB1, SMAD7, MDK, C11orf68, VAV3, B3GNT5, NYNRIN, MET, NKTR, IL37,
DCAF15, TPST1, ADAM22, SNX29, EGLN1, MMP15, LRRC41, OSBP2, NTMT1, CNPY4, PROB1, TAC3, ACTL6B, CD53, STEEP1, SSR2, ST6GALNAC6, TYW1, CST11, MCTP1, GALNT17, ARRB2, SAMD9L, ANKRD17, TPM4,
KCTD7, GRM3, CHRNA9, TMEM248, TIMM17A, AMER3, YIPF5, ZNF138, ERBB2, CEP135, PIGS, ELMO3, LAT2, SLC13A3, GAL3ST4, DGCR2, CDK10, RGS3, ESRP2, ACTR1B, KNCN, MOXD1, ELAPOR2, ZNF479, ALDOC,
TM9SF2, DDI2, C3orf38, TGFBR2, GZMH, CNGA3, PLA2G12A, WNT1, UGCG, CXXC1, EXT2, TRAM2, FGF5, NPC1, SAMD13, STT3A, GPATCH1, SLC35B2, DNAJC19, SAPCD1, H2BC3, ABI1, PPP1R35, SLC29A2, REXO2,
PRDM8, SMUG1, DHX35, GRHL2, HSPA14, UBE2E1, DHH, ZBED8L, SUN5, CLNK, SRI, SHC1, HIBCH, STAG3, ASS1, SKIC2, MPP3, NRDC, GRM2, PIGL, WDR4, AMOTL1, EXT1, ZSCAN21, ABRAXAS1,
ZNF619, OR5AU1, SUGP2, RAPGEF1, GPSM2, RHBDL3, MEF2B, TRPC6, TBL2, BCL2L2, SNAI2, PNMT, SNRK, CCDC93, NEK1, JUNB, TRNAU1AP, TMEM165, ALG8, CHD8, PARN, JTB, POU3F1, SNX3, CACNB1,
CAPZA1, TROAP, CDIN1, TMEM53, PSD2, PKN3, ARF1, KRT40, H4C9

Set: CCSW1
Intrahepatic Cholangiocarcinoma cell line (Cancer Dependency Map)
Link: https://depmap.org/portal/cell_line/ACH-001960
